splanchnic
Homo sapiens, Harmonizome dataset GeneRIF Biological Term Annotations

Set type: biological term
Association: gene-biological term associations from literature-supported statements describing functions of genes
Measurement: association by literature curation

Genes (12):
ADRB3, APOB, CALR, FGG, IL6, JAK2, MTHFR, MUC16, NOS1, NOS3, TET2, TGFB1
